Set: Other malignant neoplasms of skin C3 OTHER SKIN
Species: Homo sapiens
Database: Enrichr library UK Biobank GWAS v1
Set type: genes mapped to variants associated with a trait
Resource: https://www.ukbiobank.ac.uk/tag/gwas/

Genes (61):
NRG3, KLF14, CHMP4B, BACH2, RNF144A, CETN3, MMP24, CT83, CBFA2T2, TUBB3, TGM3, THNSL2, RIPK4, FLACC1, ZBTB10, RCC2, CTLA4, SLA2, TYR, PTPN22, CNBD2, BNC2, GRM5, RGS22, HCG27,
PIGU, SCAND1, CDK5RAP1, TRPC4AP, TP53, RBMS3, KRT5, DLGAP4, ANKRD11, KRT85, COL21A1, GPX4, CPVL, IRF4, CCDC88B, OCA2, CLPTM1L, PRL, RHOU, CYP1B1, ZFHX4, CEP43, BZW1, SLC45A2, CUX1,
PARD6B, BCAS4, GATA3, FOXP1, CDKN2B, TRAK2, CYRIA, CLK1, BPIFB6, RALY, HLA-DQA1
